# positive regulation of programmed necrotic cell death

Organism: Rattus norvegicus
Source: Gene Ontology annotations
Aspect: biological process
Evidence codes: IEA electronic annotation; IMP mutant phenotype; ISO sequence orthology

Any process that increases the frequency, rate or extent of programmed necrotic cell death.

Genes annotated directly (3):
- Ripk1 (receptor interacting serine/threonine kinase 1): involved in, IEA; ISO
- Tp53 (tumor protein p53): involved in, ISO
- Tspo (translocator protein): involved in, IMP PMID:15284300

Further genes annotated to more specific terms (10):
Parp1 Ripk3 Mir103a2 Aifm1 Mir107 Mir103a1 Zbp1 Casp6 Gzmb LOC102553861

Identifier: GO:0062100
Parent terms: is a positive regulation of programmed cell death; is a regulation of programmed necrotic cell death
Regulates: positively regulates programmed necrotic cell death
Child terms with annotated genes: positive regulation of necroptotic process (11)
